microRNA set: GO0006952 defense response
Species: Mus musculus
Database: miEAA, miRWalk GO mature

microRNAs (15):
mmu-miR-15a-5p mmu-miR-324-3p mmu-miR-9-5p mmu-miR-351-5p mmu-miR-124-3p mmu-miR-26a-5p mmu-miR-425-5p mmu-miR-125b-5p mmu-miR-34b-5p mmu-miR-298-5p mmu-miR-340-5p mmu-miR-190a-5p mmu-miR-7b-5p mmu-mir-483 mmu-miR-1a-3p
